# Lzts3

Organism: Mus musculus
Source: miEAA, miRTarBase mature

microRNAs (18):
- mmu-miR-15a-5p
- mmu-miR-181a-5p
- mmu-miR-199a-3p
- mmu-miR-199b-3p
- mmu-miR-3108-5p
- mmu-miR-329-3p
- mmu-miR-344d-3p
- mmu-miR-344e-3p
- mmu-miR-362-3p
- mmu-miR-410-3p
- mmu-miR-466f-3p
- mmu-miR-466i-3p
- mmu-miR-466m-3p
- mmu-miR-466o-3p
- mmu-miR-541-5p
- mmu-miR-692
- mmu-miR-758-3p
- mmu-miR-9-5p
